Organism: Homo sapiens
Source: miEAA, miRTarBase mature

microRNAs (19):
hsa-miR-183-5p, hsa-miR-1253, hsa-miR-1468-3p, hsa-miR-15a-5p, hsa-miR-548au-3p, hsa-miR-6509-5p, hsa-miR-580-3p, hsa-miR-545-3p, hsa-miR-3120-3p, hsa-miR-6770-5p, hsa-miR-34c-5p, hsa-miR-449b-5p, hsa-miR-34a-5p, hsa-miR-548p, hsa-miR-27b-3p, hsa-miR-449a, hsa-miR-513a-5p, hsa-miR-4328, hsa-miR-27a-3p

microRNA set: PLA2G2D
